Kinase: NTRK3 (neurotrophic receptor tyrosine kinase 3)
Organism: Homo sapiens
Source: KEA3, prePPI library
Content: binding partners predicted by PrePPI

Interacting proteins (639):
NR4A3, TRIB3, TGFBR1, SMO, CDK1, UBE3A, GLI2, ABL2, LIMK1, FER, SKIL, HIPK2, FRS2, MAPKAPK2, APP, MARK1, LMTK2, NYX, MAP2K1, TP53, POU4F3, PRKACA, TUB, TGM2, GUCY2D,
MAP3K20, EPHA5, YWHAZ, FLT1, STAT3, LRRC3B, BCR, HES1, PALM, ADRB2, RBP4, PLXNB1, EPHA10, CD180, BMPR1B, EPHB3, ESR1, RAB3A, CLK4, LRRC4C, ADM, LHFPL5, SPACA3, CDK12, TBX5,
GRB7, HSP90AB1, PODNL1, NEFL, MAP3K7, SLIT3, LYN, ATXN1, MST1R, CDK5, RYK, TP73, RASA1, NOTCH4, TIE1, MBP, OMG, AMOT, PTPRZ1, EPHA2, BAIAP2, ZNF488, WHRN, CXADR, IGFALS,
HNF4A, TLR4, CDKL2, MAP3K21, ARHGEF37, ROBO1, EPHB6, PSMD4, HEY2, IL16, NREP, LRTM2, NRG1, SHBG, HDAC2, SMAD2, GRB14, PRKCQ, SHC2, HSP90AA1, NEK6, MAPK15, STAT5B, EXTL3, UHMK1,
NEDD9, CLK3, ABTB2, LRRC55, EGFR, SQSTM1, ADNP, IGSF10, EPHA1, JAK1, PTPRF, TIAM1, LGI4, AGRN, EIF2AK3, NIPBL, IRAK3, CSNK1E, GP1BA, MARK2, BLK, PLK1, ACVRL1, SLITRK1, TNFRSF1A,
ACVR1, PIK3R1, VRK1, CDKN2D, CNR1, TNR, SMAD3, SEMA3A, SMAD7, CDK6, CXCR4, EIF2AK2, PRKD1, APOE, CACNA1A, NEK2, FEZ1, CYFIP1, MAP3K2, CD2AP, GHRHR, GATA4, PYGO2, FN1, ERBB3,
LRIT1, HTR2A, TNIK, MCOLN3, MAPK10, BDNF, INPPL1, KIDINS220, CHAD, MAX, AGER, GSDME, PTK2B, ADGRV1, PROX1, SMAD1, ERBIN, DSCAM, CDC42EP1, BRAF, SRC, SEMA3F, FGFR1, KCNMA1, CAMK2A,
RAC1, CUL3, IRS1, POU3F2, DNAAF1, PLCG2, FGFR3, MAP2K7, SRCIN1, FIG4, JAG2, MAP3K4, CDKN1A, BRCA1, GBX2, PPARGC1A, NCOA3, BEX3, IRAK1, ROS1, PLXNB2, GSK3B, CTNNB1, SLITRK3, JAK3,
METRN, MAPT, NCK2, PRKCB, TAF1, TLR7, PRKCE, NTF3, MAP3K3, AXL, NCOR1, ATM, SIRT1, EPHA7, MAPK11, BTK, CAMK2B, PKM, TLR9, ACVR2A, AMIGO1, INSR, RET, ATN1, RNF6,
MTOR, LHX4, FLT3, ISLR2, TRIM28, BCAR1, MOS, NPR1, CHRNB2, NTNG2, CCNE1, KALRN, SOCS2, TLR3, NTRK3, SFN, CSNK2A1, GAB2, MAP3K10, PLG, PPARG, DAB2, WNK2, LYZL4, LTK,
PRELP, TAOK3, ZAP70, PLXNA3, RHOA, PTPRJ, DNPH1, NLRP12, TTL, MAP4K1, JAG1, MAP3K12, PAK4, GDF9, SEMA5A, YWHAE, SHH, HCK, PDGFRA, NIM1K, GFI1, MAP3K9, IGSF8, HIPK3, ULK2,
SOCS3, LRRC24, STK25, LCP2, MUSK, FGF2, APC, PKD1, TLR5, CEP43, NOL8, FYN, DRD2, FLT4, NKX2-1, TGFB2, VAV2, XRCC6, PSMD10, LRRC4, ANAPC2, AKT1, SLIT2, PTPN1, RXRA,
MAP2K5, EPHA4, CDKN2C, CDK2, MYC, PDGFRB, MAP3K5, RPS6KB1, FKBP4, CD28, CAD, BSN, CDK5R1, ZFYVE9, SOD1, DISC1, SOCS7, NGFR, PAK1, SRMS, TEC, SLIT1, LRRC4B, CDH4, PRKACB,
SNCA, PRKACG, YWHAG, AMHR2, LATS1, KIT, NTRK2, GIP, PIM1, EPHB1, NEB, CCND1, PDGFA, RIPK1, FGR, NOTCH3, SEMA4D, PLCG1, CDKL5, BMPR1A, NDN, ALOX12, NGF, LRTOMT, ULK1,
MAPK8IP1, GP9, FES, NOTCH1, STAT5A, SEMA4F, UTS2R, SLITRK6, CDK4, MYO3A, NPTN, DDR1, RTN4R, NPM1, CNTN4, GLRA1, BARHL2, CISH, EPHB2, ERBB4, ARRB2, LGI3, MAPK3, GHSR, F7,
GRB2, PRKCG, DOK5, DSCAML1, INPP5D, NRCAM, ANKK1, SOCS4, ACVR2B, EFNA2, EZR, CDC42EP2, MRE11, CHRNA3, SORBS3, LGALS1, CSF1R, NEFM, FRMPD4, DLL1, SCG2, NPHP1, SOCS1, LCK, APBB1,
ASPN, HID1, MAPK7, AVPR1A, GRK2, LRRN4, SNAP91, CEBPA, SHC1, RTN4, PDPK1, BMP2, CXCL12, DCN, NTRK1, MAP3K6, NCK1, CLK1, NECTIN1, TAOK2, PDGFB, CDK11A, OPRM1, POU4F2, LINGO1,
JAK2, AURKA, KDM6B, LHX1, LMTK1, THRA, MAP3K1, STMN2, ROBO2, GLI1, MASP1, SORBS1, EPHB4, BIRC7, LYZL1, LAMB2, SH2B2, PRKCZ, EPHA3, RASGRF1, RB1, PROC, CAMK1G, ARHGEF1, ILK,
SPTAN1, GRK5, ADGRB1, CAMKK2, DDR2, TXK, LRRN3, PDE5A, ACSL6, EDN2, IRAK2, EP300, DYRK1A, TACR1, VCAN, CDKN2A, MATK, CFAP410, LINGO2, PXDNL, CSK, MAP1B, KLK8, BCL9L, CSNK1G2,
ROR1, LINGO3, PHKG2, HBEGF, LRRK2, MYO7A, ALK, NLK, CSNK2A3, CBLC, BMPR2, BCL2, USH1G, ELFN2, EDN1, NUMBL, TERF1, XYLT1, PAK3, ROCK2, CBLB, SYK, TNFSF11, INSRR, CITED1,
RELA, PTPN11, VTN, TLR6, IGFBP1, CCND2, NEBL, ACVR1B, CHST3, ARAP3, DBN1, SHC3, ERN1, RTN4RL1, BMX, TRPM7, IGF1R, PRKCI, CBL, MYLK, NPY5R, STK4, TSHR, ENO1, RB1CC1,
RIPK2, TNK1, AR, CAMK1, PTK2, CAMK2D, AKT2, SPTBN4, KATNB1, TRIL, VDR, RTN4RL2, SLITRK2, NR0B2, SHE, NEDD4L, PRSS2, PAK2, PKDCC, CLIC5, TGFBR2, KDR, LRRC17, SLITRK5, CDK3,
TEK, TERF2, CX3CL1, FGF9, NOTCH2, ROR2, DCC, GRB10, SPP1, TTN, LRFN1, ATOH1, NEK3, DYNLL1, EIF2AK1, GRK1, ESR2, RALA, GSK3A, ARIH2, PAPPA2, MAPK8IP3, BMP10, EPHA6, GUCY2F,
PKN1, AVP, SMAD4, TGFB1I1, FGFR4, CD8A, TM4SF4, FGFR2, EFNB1, MAPK8IP2, STAT1, TRAF2, CCNA2, SPTA1, JUN, GIPR, FGF20, PRKCD, SH3RF1, LMTK3, PTPRG, IRS2, MAPK1, LGI2, NTN1,
RXFP2, VEGFB, BRSK2, IL6ST, ERBB2, MAG, YWHAH, NTNG1, ACVR1C, MYOD1, ITK, EPHA8, FRMD7, LRRN2, MAP3K11, TRAF6, P2RY2, SUMO1, DCLK1, ABL1, ZFP36, KSR1, MET, PRKCA, CHADL,
SOX2, MAP3K13, TLR2, STK11, CHD7, PTEN, CCNB1, SH2B1, YES1, PTK6, TNK2, CRYAA, ITCH, NRP1
